# PIAS2 (protein inhibitor of activated STAT 2)

Organism: Homo sapiens
Source: TFLink, small- and large-scale evidence

Targets (4):
AR, MUC1, MYCN, LRRN3
